urinary bladder exstrophy
Mus musculus, Mouse Genome Informatics, Mammalian Phenotype annotations of single-gene genotypes

a herniation of the urinary bladder through an anterior abdominal wall defect; refers to congenital absence of a portion of the lower anterior abdominal wall and the anterior urinary bladder wall, with eversion of the posterior bladder wall through the defect, an open pubic arch, and widely separated ischia connected by a fibrous band

Identifier: MP:0013282
Synonyms: ectopia vesicae; everted urinary bladder; exposed urinary bladder
Parent terms: is a abnormal urinary bladder morphology; is a herniated abdominal wall

Genes whose perturbation gives this phenotype (1):
- Trp63 (transformation related protein 63): Trp63<tm2Brd>/Trp63<tm2Brd> PMID:17079275
